Organism: Mus musculus
Source: singleCellBase
Tissue: Intestine

Markers, PMID 32084390 (2):
Ca1 Fabp2

Cell type: Colonocytes, Intestine
Papers: Ascl2-Dependent Cell Dedifferentiation Drives Regeneration of Ablated Intestinal Stem Cells
